Organism: Homo sapiens
Source: miEAA, NPInter mature

microRNAs (15):
hsa-miR-1184 hsa-miR-124-3p hsa-miR-1255a hsa-miR-1255b-5p hsa-miR-151b hsa-miR-186-3p hsa-miR-196a-3p hsa-miR-3120-3p hsa-miR-3142 hsa-miR-3153 hsa-miR-506-3p hsa-miR-551b-3p hsa-miR-769-3p hsa-miR-873-5p hsa-miR-877-3p

microRNA set: SLC15A4
